TP53
Homo sapiens, Enrichr library Transcription Factor PPIs

Set type: proteins that physically interact with the named protein or belong to its complex

Genes (628):
ABL1, ACTA1, ACTL6A, ADGRB1, ADH5, AGBL2, AGT, AIMP2, ALK, ANG, ANK2, ANKRD2, ANTKMT, ANXA3, ANXA7, APEX1, APOH, APTX, AR, ARID1A, ARID3A, ARIH2, ARL3, ASF1A, ASPM,
ATF3, ATM, ATR, AURKA, AURKB, AXIN1, BABAM2, BACH1, BAG1, BAIAP2L1, BAK1, BANP, BARD1, BAX, BCL2, BCL2L1, BCR, BHLHE40, BLM, BMI1, BMP1, BMX, BRCA1, BRCA2, BRCC3,
BRD7, BRD8, BRF1, BTBD2, BTG2, BTK, BTRC, CA11, CABLES1, CABLES2, CAPN1, CARM1, CASP8, CCAR1, CCDC106, CCDC8, CCL18, CCNA2, CCNG1, CCNH, CCT5, CD40LG, CDC14A, CDC14B, CDC25C,
CDC42, CDK1, CDK2, CDK5, CDK7, CDK8, CDK9, CDKN1A, CDKN2A, CDKN2C, CEBPB, CEBPZ, CFLAR, CHD3, CHD8, CHEK1, CHEK2, CHUK, CITED1, COP1, COPS2, COPS3, COPS4, COPS5, COPS6,
COPS7A, COPS8, COX17, CR2, CREB1, CREBBP, CRYAB, CSE1L, CSNK1A1, CSNK1A1L, CSNK1D, CSNK1E, CSNK1G1, CSNK1G2, CSNK1G3, CSNK2A1, CSNK2A2, CSNK2B, CTBP1, CUL4A, CUL7, CUL9, CYP27B1, DAB2IP, DAPK1,
DAPK3, DAXX, DCAF1, DDB2, DDX17, DDX5, DHCR24, DHFR, DLEU1, DMTF1, DNAJB6, DNMT1, DPH1, DTL, DVL2, DYNC1I1, DYRK1A, DYRK2, E2F1, E4F1, ECT2, EEF2, EFEMP2, EGR1, EHMT1,
EHMT2, EIF2AK2, EIF2S2, ELAVL1, ELL, ELN, EP300, EP400, EPHA3, ERBB4, ERCC2, ERCC3, ERCC6, ERCC8, ERH, ESR1, ETHE1, ETS1, ETS2, EWSR1, FAS, FBXO11, FBXO4, FBXO42, FCAMR,
FKBP3, FOXO3, FXYD6, G3BP1, G3BP2, GADD45A, GADD45G, GAPDH, GFI1, GNL3, GNL3L, GPS1, GPS2, GPX2, GRK5, GSK3A, GSK3B, GSTM4, GTF2H1, GTPBP4, GUSBP1, H2AX, HABP4, HDAC1, HDAC2,
HDAC3, HDAC4, HDAC5, HDAC9, HECTD3, HECW2, HEXIM1, HIF1A, HIPK1, HIPK2, HIPK3, HMGA1, HMGB1, HMGB2, HNF4A, HNRNPK, HNRNPUL1, HRAS, HSP90AA1, HSP90AB1, HSPA1A, HSPA1B, HSPA1L, HSPA4, HSPA5,
HSPA8, HSPA9, HSPB1, HSPD1, HTT, HUWE1, IFI16, IFRD1, IGF1R, IGF2BP1, IGFBP3, IKBKB, ING1, ING2, ING4, ING5, IRF9, ITCH, ITPK1, JMY, KAT2A, KAT2B, KAT5, KAT6A, KAT7,
KAT8, KDM1A, KDM4D, KIAA0087, KLF4, KLF6, KMT5A, KPNA2, KPNB1, LAMA4, LOC613037, LRPPRC, LYN, MAD2L1BP, MAFK, MAGEA2, MAGEA2B, MAGEB18, MAGEC2, MAGED2, MAP1B, MAP3K1, MAPK1, MAPK10, MAPK11,
MAPK12, MAPK13, MAPK14, MAPK3, MAPK8, MAPK9, MAPKAPK2, MAPKAPK5, MDC1, MDH1, MDM2, MDM4, MED1, MED17, MED21, MEN1, MIF, MKRN1, MNAT1, MNDA, MPHOSPH6, MSH2, MSH6, MSL2, MSX1,
MT1A, MTA1, MTA2, MTHFSD, MTOR, MUC1, MUL1, MYC, MYL9, NAP1L1, NCOA2, NCOA3, NCOR1, NDN, NEDD8, NFKB2, NFKBIA, NFKBIB, NFYA, NFYB, NMT1, NMT2, NOC2L, NOTCH4, NPM1,
NPRL3, NQO1, NQO2, NR0B2, NR3C1, NR4A1, NTRK1, NUAK1, NUB1, NUCLEOLIN, NUMB, OTUD5, PADI4, PAFAH1B3, PARK7, PARP1, PBK, PCDHA4, PCLAF, PCNA, PDCD5, PDLIM7, PHB1, PHF1, PHF20,
PIAS1, PIAS2, PIAS4, PIN1, PIWIL1, PLAGL1, PLK1, PLK2, PLK3, PMAIP1, PML, PNP, POLA1, PPA1, PPARGC1A, PPID, PPIF, PPM1D, PPP1CA, PPP1CC, PPP1R13L, PPP2CA, PPP2R1A, PPP2R2A, PPP2R2B,
PPP2R5C, PPP4C, PRAM1, PRDM2, PRIM1, PRKAA1, PRKAA2, PRKACA, PRKACB, PRKCA, PRKCB, PRKCD, PRKD1, PRKDC, PRKRA, PRMT1, PRMT3, PSMC3, PSMC5, PSMD10, PSMD11, PSMD4, PSME3, PTEN, PTGS2,
PTK2, PTTG1, RAB4A, RAD23A, RAD51, RAF1, RANBP2, RAP1B, RASGRF1, RB1, RB1CC1, RBBP5, RCC1, RCHY1, RFC1, RFFL, RFWD3, RING1, RNF2, RNF20, RNF34, RNF38, RNF39, RNF40, RNF43,
RPA1, RPL11, RPL23, RPL26, RPL5, RPS10, RPS19BP1, RPS27A, RPS3, RPS6KA3, RPS7, RRM2, RRM2B, RYBP, RYK, S100A2, S100A4, S100A8, S100B, SAE1, SAT1, SCAMP1, SENP3, SERBP1, SERPINB9,
SERPING1, SERPINH1, SETD2, SETD7, SFN, SHISA5, SIAH1, SIN3A, SIN3B, SIRT1, SIRT2, SIRT7, SIVA1, SKI, SMAD1, SMAD2, SMAD3, SMAD7, SMARCA4, SMARCB1, SMARCC1, SMARCD1, SMARCD2, SMG1, SMN1,
SMURF1, SMYD2, SNAI1, SNRPN, SNURF, SOCS1, SOX4, SP1, SP3, SPSB1, SREBF1, SREBF2, SRSF1, SSTR3, STAT1, STAT6, STK11, STK17A, STK4, STRA13, STUB1, STX5, SUB1, SULT1E1, SUMO1,
SUMO2, SUMO3, SUPT3H, SUPT7L, SYVN1, TADA1, TADA2A, TADA3, TAF1, TAF10, TAF1A, TAF1B, TAF1C, TAF5, TAF5L, TAF6, TAF9, TAF9B, TBP, TCEAL1, TDG, TEC, TEP1, TFAP2A, TFAP2C,
TFAP4, TFDP1, THAP12, THAP8, THBS1, THRB, TIMP3, TK1, TMED9, TMSB4X, TNFAIP3, TNFRSF10B, TOE1, TOP1, TOP2A, TOP2B, TOPORS, TP53BP1, TP53BP2, TP53INP1, TP53RK, TP53TG1, TP63, TP73, TPT1,
TRIAP1, TRIM24, TRIM28, TRIM3, TRIM39, TRIM8, TRMT11, TRRAP, TSC22D1, TSG101, TTK, TTLL5, TWIST1, TWIST2, TXN, TXNRD1, UBB, UBC, UBD, UBE2A, UBE2B, UBE2D1, UBE2D2, UBE2D3, UBE2I,
UBE2J1, UBE2K, UBE2M, UBE2N, UBE3A, UBE4B, UBR5, UCHL1, UFD1, UHRF2, UIMC1, USO1, USP10, USP11, USP29, USP39, USP42, USP7, UTP14A, VCP, VDR, VHL, VRK1, VRK2, WDR33,
WDR48, WDR5, WRN, WT1, WWOX, XPO1, XRCC1, XRCC6, XRN1, YBX1, YWHAG, YWHAZ, YY1, ZBTB2, ZBTB7A, ZCCHC10, ZHX1, ZMAT3, ZMIZ1, ZMIZ2, ZMYND11, ZNF148, ZNF24, ZNF385A, ZNF420,
ZNF585B, ZNF668, ZNHIT1
